microRNA set: TGDS
Species: Homo sapiens
Database: miEAA, miRTarBase mature

microRNAs (1):
- hsa-miR-124-3p
